GO term: actinin binding
Species: Xenopus tropicalis
Database: Gene Ontology annotations
Description: Binding to actinin, any member of a family of proteins that crosslink F-actin.
Identifier: GO:0042805
Synonyms: capZ binding
Parent terms: is a cytoskeletal protein binding
Child terms with annotated genes: alpha-actinin binding (7)
Aspect: molecular function
Evidence codes: IBA biological aspect of ancestor

Genes annotated directly (3):
- csrp2 (cysteine and glycine rich protein 2): enables, IBA
- csrp1 (cysteine and glycine rich protein 1): enables, IBA
- csrp3 (cysteine and glycine rich protein 3): enables, IBA

Further genes annotated to more specific terms (7):
actn1 ldb3 pdlim1 pdlim3 pdlim4 pdlim5 pkd2l1
